Organism: Arabidopsis thaliana
Source: Gene Ontology annotations
Aspect: biological process
Evidence codes: IMP mutant phenotype

Genes annotated directly (2):
- AT1G28530 (deneddylase): acts upstream of or within, IMP PMID:24663344
- RBR1 (retinoblastoma-related 1): involved in, IMP PMID:24118480

GO term: palisade mesophyll development
The process whose specific outcome is the progression of a palisade mesophyll over time, from its formation to the mature structure.
Identifier: GO:1903866
Parent terms: is a plant gross anatomical part developmental process
